MP_ABNORMAL_EXTRAEMBRYONIC_ECTODERM_MORPHOLOGY
Mus musculus, MSigDB 2026.2.Mm, Mammalian Phenotype Ontology

any structural anomaly of the layer of the ectoderm of the extraembryonic tissue

Exact source: MP:0010736

Members (26):
Smad2, Pofut2, Trim33, Ppp1r8, Pou2f1, Elf5, Gm42742, Xist, Cul3, Mapk1, Rab10, Nanog, Fdxr, Borcs6, Nodal, Arc, Acvr1b, Nbn, Trim59, Smad1, Tfap2c, Bmp5, Taf13, Nf2, Chd1,
Atad3a
